GO term: cell pole
Species: Drosophila melanogaster
Database: Gene Ontology annotations
Description: Either of two different areas at opposite ends of an axis of a cell.
Identifier: GO:0060187
Parent terms: is a cellular anatomical structure
Child terms with annotated genes: cell tip (2)
Aspect: cellular component
Evidence codes: IDA direct assay

Genes annotated directly (2):
- Pdi (Protein disulfide isomerase): located in, IDA PMID:17914057
- Rab11 (Rab11): located in, IDA PMID:17914057; IDA PMID:19934220

Further genes annotated to more specific terms (2):
IKKepsilon, kon
